Disease: platelet-type bleeding disorder 8
Species: Rattus norvegicus
Database: Rat Genome Database disease ontology annotations
Description: A blood platelet disease characterized by mild to moderate mucocutaneous bleeding and absence of adenosine phosphate induced platelet aggregation that has material basis in homozygous or compound heterozygous mutation in the P2RY12 gene on chromosome 3q.
Identifier: DOID:0060692
Synonyms: ADP platelet receptor P2Y12 defect; BDPLT8; bleeding disorder due to P2RY12 defect; bleeding disorder, P2RY12; bleeding disorder, P2RY12-related; IMPAIRED ADP-INDUCED PLATELET AGGREGATION
Parent terms: is a autosomal recessive disease; is a blood platelet disease; is a Inherited Blood Coagulation Disease; is a Hemorrhage
Evidence codes: ISO sequence orthology; ISS sequence or structural similarity

Genes annotated directly (2):
- P2ry12 (purinergic receptor P2Y12): ISO from OMIM; ISS from MouseDO
- Itga2b (integrin subunit alpha 2b): ISO from ClinVar PMID:11798398
